peptidyl-L-cysteine S-palmitoylation
Canis lupus familiaris, Gene Ontology annotations

The covalent attachment of a palmitoyl group to a sulfur (S) atom within a cysteine residue to form peptidyl-S-palmitoyl-L-cysteine.

Identifier: GO:0018230
Synonyms: peptidyl-cysteine S-palmitoylation; peptidyl-S-palmitoyl-L-cysteine anabolism from peptidyl-cysteine; peptidyl-S-palmitoyl-L-cysteine biosynthetic process from peptidyl-cysteine; peptidyl-S-palmitoyl-L-cysteine formation from peptidyl-cysteine; peptidyl-S-palmitoyl-L-cysteine synthesis from peptidyl-cysteine
Parent terms: is a protein palmitoylation
Aspect: biological process
Evidence codes: ISS sequence or structural similarity

Genes annotated directly (1):
- ZDHHC8 (zinc finger DHHC-type palmitoyltransferase 8): involved in, ISS
